microRNA set: positive regulation of response to drug (GO:2001025)
Species: Mus musculus
Database: miEAA, GO Annotations indirect mature

microRNAs (2):
- mmu-miR-149-5p
- mmu-miR-181a-5p
